GO term: hormone catabolic process
Species: Gallus gallus
Database: Gene Ontology annotations
Description: The chemical reactions and pathways resulting in the breakdown of any hormone, naturally occurring substances secreted by specialized cells that affects the metabolism or behavior of other cells possessing functional receptors for the hormone.
Identifier: GO:0042447
Synonyms: hormone breakdown; hormone catabolism; hormone degradation
Parent terms: is a catabolic process; is a hormone metabolic process
Child terms with annotated genes: androgen catabolic process (2); calcitonin catabolic process (1); thyroid hormone catabolic process (4)
Aspect: biological process
Evidence codes: IBA biological aspect of ancestor; IEA electronic annotation; ISS sequence or structural similarity

Genes annotated directly (3):
- IDE (insulin degrading enzyme): involved in, IBA; IEA
- ECE1 (endothelin converting enzyme 1): involved in, IEA
- ACE (angiotensin I converting enzyme): involved in, ISS

Further genes annotated to more specific terms (6):
- A0A8V0XJF1
- CYP19A1 (cytochrome P450 family 19 subfamily A member 1)
- DIO1 (deiodinase, iodothyronine type I)
- DIO2 (deiodinase, iodothyronine type II)
- DIO3 (deiodinase, iodothyronine type III)
- SPP1 (secreted phosphoprotein 1)
